posteromedial visual area, layer 1
Mus musculus, Enrichr library Allen Brain Atlas

Set type: genes expressed above or below the brain average in a brain structure
Resource: http://www.brain-map.org/

Up-regulated or higher (301):
Camp, Hrh1, Egln1, Prr3, Snap29, Armcx3, Per3, Sesn2, Gucy1a1, Polr3g, Gsc2, Atp12a, Usp51, Sil1, KIAA1462, Jsrp1, Cdc42se1, Or2ag1, Susd4, C1ORF64, Prss38, Gnb1l, Cyb5rl, Ttll11, Tnfrsf11a,
Acss1, Etv2, Acap1, Gck, Las1l, Arhgap1, Pik3c2g, Frmd6, Pbk, Fancc, S100a14, Nherf4, Pdp1, Nme8, Ptgs2, S100a4, Egr2, Dclk1, Rhbdl2, Senp7, Fbxl12, Pah, Trappc6a, Taf2, Plp2,
Tbc1d16, Arfip1, Irs2, Spsb2, Nlrp2, ZNF627, Ubtd2, Hoxa7, Rgmb, Prss58, Dydc1, Smyd1, Celsr1, Emx1, CXORF56, Asf1a, Pcca, St3gal5, Rabif, R3hdm2, Slc27a5, Myh3, Ca5b, Hmgcll1, Syt8,
Arl13b, Pilra, Zdhhc8, Nckap1l, Zfp503, Cplx3, Pim3, Cobll1, Cd7, C11ORF52, Kif2c, Card11, Rnf169, Neil3, Otx1, Prr16, Naif1, Gca, Edn2, Mrgprx3-ps, Smad2, Mertk, Nup160, C6ORF165, Or4e2,
Ghrl, Pdzrn3, OR13C8, Wnt10a, Egr3, Tnfrsf13b, Hdac7, Pum1, DEFB116, Atoh8, Litaf, LOC102723903, Cep43, Cercam, Tes, Ca5a, Safb2, Fcgr2b, Tgfbr1, Dnm2, Ccdc182, Usp37, Cebpe, Tec, Csta1,
Gins2, Slc9a9, Rsad2, Asgr2, Nectin3, C2cd4a, Rpp25, C17ORF50, Plb1, Dusp18, Mei4, Procr, Tnrc18, Fgf5, Stard8, Ncaph, Tnfrsf13c, Srpk3, Pak5, Clu, HIST2H2BF, Itgbl1, Nmd3, Apbb3, Gipc2,
Tmc2, Lrg1, Pld5, Trim28, Depdc1b, Ccnd2, Ltk, Col9a2, Sox17, Cdh12, Tab3, Bmpr1b, Gadd45b, Cdkn2aip, Fadd, Rpe65, Dio2, Mst1r, Polr2c, Msrb3, Kif16b, Ccn1, Tmem45b, Hyal4, Parp12,
Ccn3, Upk2, Plekho2, Rdm1, Hes5, Bhlhe23, Myocd, Dusp6, Cnksr2, Cd163, Ccnt1, Zbtb16, Tagln2, Elmod2, Ube2i, Satb2, Ramp1, Unc13c, Sumo2, Krtap15-1, Kcne3, ZNF334, Iqcf5, Adpgk, Lzic,
Ston2, Tg, Cyp39a1, Tnfrsf19, Kcnh3, C17ORF104, Cela2a, Icam2, Slc16a11, Rac2, Gnl3, Fosb, Ttbk1, Egr1, Scamp2, Tmem217, Hrh2, Ifitm3, Nfkb2, Igsf9, C10ORF107, Elovl2, Pofut4, Msr1, Scamp4,
St6galnac2, Ttc38, Lipc, Gatad2a, Lmf1, Frem2, Popdc2, Ccdc159, Fibin, Intu, Eid2, Casp8, Otub2, Taf12, Adh4, Fhit, Herc6, Usp43, Gnat2, Ngrn, Sf3b1, Nsun3, Pkmyt1, OR51T1, C2ORF70,
Ccbe1, Pycr2, Prag1, Nr4a1, Trib1, Fxyd4, C3ar1, Adrb1, Tmem82, Heatr5a, SERHL2, Slc10a1, Haus7, Tnfrsf17, Rnf213, Mmp13, Dek, Amotl2, Smpdl3b, Sox18, Tbpl2, Tgm4, C17ORF53, CLEC18B, Sh2d4a,
Tram1l1, Dtl, Papln, Tmem198, Adcy7, Tceal7, Slc28a1, Toe1, Mapk4, Ppat, Zdhhc16, Dact2, Mtbp, Htatip2, Or1b1, Slc39a8, Il17d, Tafa2, Invs, Dsg1a, Ttc7, Lsm6, Mynn, Ppp1r14d, Gnaq,
Gpat3

Down-regulated or lower (300):
Fxr1, Armc6, Pdia6, Med28, Ech1, Abhd14b, Tspan7, Srbd1, Gprc5b, Kdm6a, Mtss2, Mrps22, Mthfr, Morc3, Ndufs1, Itpk1, Ppcdc, Slc5a3, MZT2A, Endod1, Begain, Drap1, E2f3, Adcy5, Capza1,
Pcmtd1, Mtor, Hexb, Pnpo, Tmem25, Rpsa, Mrm2, Ints1, Frmd4a, Sdha, Tspyl4, Ankrd10, Lig1, Plekhh1, Napb, Tspan3, Mia3, Ranbp10, Chst2, Osbpl9, Vdac1, Acin1, Sanbr, Rpl18a, Pnpla2,
Uqcrc2, C3ORF38, Psmd2, Fdps, Mmachc, Bmpr2, Bsg, Slc6a15, Ache, Cntn2, Rbm4, Lancl3, Ampd3, Ube2n, Zfp410, Tspan2, Kazn, Trpc4ap, Npc1, Carmil3, Sar1b, Tex2, Sf3a1, Nup153, C11ORF58,
Kif5b, C5ORF51, Slc2a1, Nsg1, Zscan22, Mag, Scand1, Trappc2l, Disp1, Slc19a1, Dpp6, Sms, Abca2, Bcat2, Atp8b2, Usp54, Mad1l1, Ngdn, Aspa, Rhpn2, Phgdh, Dennd5a, Prelid3b, Pafah1b1, Prepl,
Dgkq, Chrnb2, Sox10, Fam162a, Bend5, Bop1, Slc45a1, Rps18, Mid1, Nsfl1c, Bccip, RPS4Y1, Iscu, Rfk, Ankrd46, Atp1a4, Caprin1, Stoml2, Oat, Glyr1, Inpp5f, Timm22, Rin2, Etnk1, Gpr37,
P4ha2, Fbxo44, Bckdhb, Tmpo, Prkch, Sspo, Naca, Pip4p1, Olig1, Atp1a2, Rbm14, Tgds, Rnf34, Tmlhe, Dyrk1a, Ptgr2, Gtf3c5, Gtf2i, Acsl6, Stac2, Lgmn, Rasgrp3, Snph, Kifc2, Klhl17,
C19ORF52, C14ORF166, Tmem63a, Daam1, C20ORF27, Sema6d, Dync1h1, Rcn2, Qdpr, Pofut2, Rusc1, Sat1, Fah, Epm2aip1, Disp2, Rbm34, Tpp2, Lag3, Nfasc, Slc25a17, Tmem94, Crat, Zfp276, Cmtm5, Ube2c,
Arhgdia, Amigo1, Kidins220, Ecsit, Ssr1, Col1a2, Gabarapl1, Mpnd, Use1, Vkorc1l1, Imp3, Ido1, Sars1, Ppcs, Hes6, Parn, Spcs2, Metap1d, Ndufa7, G6pc3, Tmod3, Hspa4l, Tfcp2, Rfxank, Ntf5,
Itgb1, Arrdc3, Rbm5, Jun, Pink1, Arhgap44, Dhcr7, Akap8, Ctbp1, Tkt, Rps28, Arhgef12, Scarb2, Gpr137, Nanos2, Slc6a9, Tmem184c, Phf2, Gnl2, KIAA0100, Cdk18, E2f1, Higd1b, Traf5, Fads1,
Galnt1, Ndufb8, Slc1a1, Slc7a5, Noc3l, Arl2, Alg2, Mkln1, Ano4, Qki, Cops5, Nap1l2, Ap3b1, Gsto1, Gjb1, Actl6b, Ogdh, Trabd, ZNF764, Gabarap, Ring1, Abhd3, Psat1, Anks4b, Mef2b,
Phlpp1, Pex6, Hook3, Gsn, Lnpep, Txndc5, Utp6, Abcd4, Slco3a1, Rps12, Mrps5, Ubfd1, Sez6l2, Rps6, Rab30, Glo1, Eif4a1, Hdac3, Atp13a5, Dync2h1, Srgap2, Sema5a, Septin4, C12ORF10, Tppp3,
Sav1, Prkcsh, Daam2, Pkd2l2, Wdr33, Dnajc21, Prep, Sos1, Tatdn2, Olfml1, Wscd1, Slc30a9, Rps6ka5, Gtf3c6, Nalf1, Fkbp2, Ift172, Ubr4, Vcp, Gpi1, Actr1a, Anapc2, Gjc3, Cpsf3, Atp5pb
